Phenotype: abnormal sagittal suture morphology
Species: Mus musculus
Database: Mouse Genome Informatics, Mammalian Phenotype annotations of single-gene genotypes
Description: any structural anomaly of the dense, fibrous connective tissue joint between the parietal bones
Identifier: MP:0003843
Synonyms: abnormal interparietal suture morphology; abnormal longitudinal suture morphology; abnormal parietal suture morphology
Parent terms: is a abnormal cranial suture morphology
Child terms with annotated genes: wide sagittal suture (4); sagittal suture sclerosis (1)

Genes whose perturbation gives this phenotype (11):
- Anxa1 (annexin A1): Anxa1<tm1Rjf>/Anxa1<tm1Rjf> PMID:17405164
- Casp3 (caspase 3): Casp3<tm1Flv>/Casp3<tm1Flv> PMID:15599395; Casp3<tm1Flv>/Casp3<+> PMID:15599395
- Fgfr3 (fibroblast growth factor receptor 3): Fgfr3<tm1.1Aomw>/Fgfr3<tm1.1Aomw> PMID:19086028; Fgfr3<tm1.1Aomw>/Fgfr3<+> PMID:19086028
- Itgb1bp1 (integrin beta 1 binding protein 1): Itgb1bp1<tm1Ref>/Itgb1bp1<tm1Ref> PMID:17567669
- Lmna (lamin A): Lmna<Dhe>/Lmna<Dhe> PMID:20376364; Lmna<Dhe>/Lmna<+> PMID:20376364
- Lmnb1 (lamin B1): Lmnb1<Gt(XA130)Byg>/Lmnb1<Gt(XA130)Byg> PMID:15232008
- Mmp2 (matrix metallopeptidase 2): Mmp2<tm1Ito>/Mmp2<tm1Ito> PMID:17400654
- Psen1 (presenilin 1): Psen1<tm1Bdes>/Psen1<tm1Bdes> PMID:10421573
- Sh3pxd2b (SH3 and PX domains 2B): Sh3pxd2b<Gt(GST_1527_E5)Lex>/Sh3pxd2b<Gt(GST_1527_E5)Lex> PMID:20137777
- Sp3 (trans-acting transcription factor 3): Sp3<tm1Sus>/Sp3<tm1Sus> PMID:11472836
- Wnt9a (WNT family member 9A): Wnt9a<tm1.1Chha>/Wnt9a<tm1.1Chha> PMID:16818445; Wnt9a<tm2Chha>/Wnt9a<tm2Chha> PMID:16818445

Further genes annotated to more specific terms (4):
Dbf, Bnc2, Ednra, Gli3
